# ovarian dysgenesis 6

Organism: Drosophila melanogaster
Source: Alliance of Genome Resources disease annotations
Evidence codes: IEA electronic annotation

A 46 XX gonadal dysgenesis that has material basis in homozygous mutation in the NUP107 gene on chromosome 12q15.

Associated genes (1):
- Nup107 (Nucleoporin 107kD): implicated, CEA (Nup107<D364N>) PMID:32684853 | implicated via orthology, IEA based on NUP107 (Hsa)

Identifier: DOID:0080498
Synonyms: ODG6
Parent terms: is a autosomal recessive disease; is a 46 XX gonadal dysgenesis
